Organism: Homo sapiens
Source: Probes & Drugs

Targets (5):
- ADORA2A (adenosine A2a receptor): agonist; biochemical pActivity 6.54; cellular pActivity 6.53; drug target
- ADRA1A (adrenoceptor alpha 1A): cellular pActivity 4.55
- ADORA1 (adenosine A1 receptor): agonist; biochemical pActivity 5.0
- ADORA3 (adenosine A3 receptor): agonist; biochemical pActivity 5.0
- ADORA2B (adenosine A2b receptor): agonist; biochemical pActivity 5.0

Compound: REGADENOSON
